# regulation of intraciliary retrograde transport

Organism: Mus musculus
Source: Gene Ontology annotations
Aspect: biological process
Evidence codes: IEA electronic annotation; ISO sequence orthology; ISS sequence or structural similarity

Any process that modulates the frequency, rate or extent of intraciliary retrograde transport.

Genes annotated directly (2):
- Dynlt2b (dynein light chain Tctex-type 2B): involved in, ISS; IEA; ISO
- Ttc21b (tetratricopeptide repeat domain 21B): involved in, ISS; IEA; ISO

Further genes annotated to more specific terms (1):
- Grk2 (G protein-coupled receptor kinase 2)

Identifier: GO:1905799
Synonyms: regulation of intraflagellar retrograde transport
Parent terms: is a regulation of intracellular transport; is a regulation of microtubule-based movement
Regulates: regulates intraciliary retrograde transport
Child terms with annotated genes: positive regulation of intraciliary retrograde transport (1)
